Organism: Homo sapiens
Source: ChEA3 tissue library, all tissues
Content: genes co-expressed with the factor in samples of this tissue

Co-expressed genes (300):
RP11-432M8.11, RP11-366M4.19, RP11-432M8.8, SSU72L6, TRIM53AP, TRIM43, TRIM49D1, TRIM53CP, TRIM51BP, RFPL4B, RP11-432M8.17, TRIM43B, ZNF705G, SSU72L4, C1DP2, FRG2C, RBMY1A1, TRIM49C, ANKRD62P1, FRG2B, TRIM49D2, C1DP4, SSU72L5, PRR23D1, ZNF705EP,
SSU72L2, TRIM49B, KDM4E, TRIM43CP, RP11-341D18.2, CCDC178, RP11-795H16.2, RP11-554D14.4, PRR23D2, CCT6P4, NF1P9, TRIM49, RP11-321E2.13, SPMIP9, RP11-507K12.1, H2AC1, FRG2, TRIM53BP, CTD-2547E10.6, PPP1R2P10, BMS1P7, PRR20C, XX-FW81066F1.2, RP11-403I13.4, TUBA3E,
RP5-937E21.8, ACR, RP11-343C2.9, DEFB109D, VENTXP3, AC131097.4, RP11-1221G12.2, RP11-123K3.4, RP11-844P9.2, RP11-402G3.3, YTHDF3, RP11-23J9.7, CCDC179, RP11-1223D19.1, CCDC180, PPP1R2, SPTLC1P1, SCAMP1, RP1-172N19.1, RP11-526A4.1, OR2C3, LMOD1, TUBA3D, SERTM2, WFIKKN2,
TMEM247, CTC-250P20.2, AC090958.5, CDIPTOSP, ZNF679, FAM236A, GS1-259H13.13, PPP1R2B, TPTE, VPS11, CXorf51B, AC004381.8, ENPP7P4, CATSPERZ, RBM46, TUBA3C, BMS1P3, TRPC5OS, LYPD4, AC108938.5, CT62, ADAM7, RP11-322N21.2, H3-4, C16orf82,
CSPG4P11, CST13P, TSSK1B, AC027682.1, RP11-119J18.1, ZBTB45P1, RP11-382B18.5, KIZ, FAM90A24, ANTXRL, RP11-266K4.1, FIGLA, AC006987.6, MTCO3P22, H2BC1, UBXN8, FAM238A, SETP21, NPM2, CMTM2, E2F3P1, RP11-402P6.9, ADAD2, SMURF2P1, PGBD4P3,
NBPF5P, TRIM64B, PCBP2, ZP3RP, SLCO1B7, CSPG4P13, RP11-369J21.13, RP11-408E5.4, MTCO1P42, BP-2189O9.2, RP11-885B4.2, TP53TG3, RP11-508N22.9, RFPL1, TPTE2P2, RP11-1223D19.2, PTCHD3P1, RP11-213G2.1, AC008132.13, CFAP99, RNASE11, ARL4D, AC010980.2, POLR1HASP, GOLGA8M,
CSPG4P10, FAM90A12, PDXDC1, RP11-248C1.3, RP11-206P5.2, RP5-905H7.10, RP11-106M3.2, CLSTN2, GARIN4, RP11-505K9.4, AC068279.3, RP11-141C7.2, PES1P1, CCDC196, TRIM51, CSNK1G1, KHDC1P1, RNASE4, NBPF1, RFPL3, FAM90A2P, OFD1P6Y, CCDC200, AC097374.2, LIAT1,
POM121L9P, OR7E12P, AC005779.2, ZNRF2P2, PARGP1, GS1-600G8.4, IGHVII-44-2, RP11-392E22.5, ACKR5, RP11-402P6.13, RP11-903H12.5, DEFB109A, CH17-53B9.2, PINK1, ASRGL1, RP11-403I13.9, RPL10L, FER1L5, STRIP1, AC005822.1, ULK4, CR848007.2, RP11-215A19.2, REXO1L1P, SNX18P2,
TEX21P, RP11-206L10.8, AC010547.9, AC093724.2, CCDC197, CTD-2134P3.2, TRBV12-5, CSPG4P5, CTAGE8, RP11-73B2.6, CPEB1, BMS1P2, RP11-146B14.1, BP-2171C21.2, RP11-141C7.5, AF011889.5, CD99P1, ATE1OSP, RP11-195F19.5, MTND4P35, USP17L2, TOPAZ1, ZNF518A, RP11-250H24.2, KRT17P5,
AC096579.13, PRAMEF27, SPEM1, DRC11L, AL450992.6, NT5CP1, CTD-2104P17.1, DNAJB13, CXorf49, CXorf49B, PRSS51, INHCAP, RP11-402G3.5, FAM90A25P, RFPL2, POLDIP2, GPR79P, AL365273.1, AC023908.1, RP11-50E11.2, AC213203.1, AC007875.2, OAZ3, RP11-346J10.2, CDRT15,
STPG2, SNX19P3, DCP1A, SPATA31D4, FAM238B, ALLC, CTD-2313N18.7, GFOD3P, ARHGAP10, FAM90A17, C11orf97, ANKRD20A5P, OR6E1P, RIOX1, NFATC3, HNRNPCL3, RP11-88I21.1, CCDC192, DNM1P51, ABHD16A, BMS1P4, PDZK1P1, DUXAP8, NUPR2, DCAF8L2,
CCDC91, ULK4P2, RP11-403P17.5, ZNF512, LARP4P, ANKRD18CP, CCDC162P, TP53TG3D, PRIM2, PDPK2P, CCDC148, AC243587.1, HMGN2P5, NAALADL2, RP11-697N18.3, TRIOBP, ALX3, FAM25BP, RP11-308D16.2, ADAM20P1, RP11-458D21.5, SRP68P3, DLEU7, ZNF280A, FBXO24

Transcription factor: ZNF705A (zinc finger protein 705A)
